Organism: Homo sapiens
Source: Enrichr library PFOCR Pathways 2023
Set type: genes read from a pathway figure of a published paper
Resource: https://pfocr.wikipathways.org/

Genes (14):
- C1S (complement C1s)
- C1S1
- C1S2
- C2 (complement C2)
- C3 (complement C3)
- C4A (complement C4A (Chido/Rodgers blood group))
- C4B (complement C4B (Chido/Rodgers blood group))
- C5 (complement C5)
- C6 (complement C6)
- C7 (complement C7)
- C9 (complement C9)
- MASP1 (MBL associated serine protease 1)
- MASP2 (MBL associated serine protease 2)
- TCN1 (transcobalamin 1)

Gene set: PMC4407539 F8
Study: PMC4407539
